Organism: Mus musculus
Source: miEAA, NPInter mature

microRNAs (24):
- mmu-miR-122-5p
- mmu-miR-1b-5p
- mmu-miR-203-3p
- mmu-miR-297a-3p
- mmu-miR-297b-3p
- mmu-miR-297c-3p
- mmu-miR-300-3p
- mmu-miR-378a-3p
- mmu-miR-380-3p
- mmu-miR-432
- mmu-miR-466a-3p
- mmu-miR-466b-3p
- mmu-miR-466c-3p
- mmu-miR-466d-3p
- mmu-miR-466e-3p
- mmu-miR-467a-3p
- mmu-miR-467b-3p
- mmu-miR-467d-3p
- mmu-miR-467e-3p
- mmu-miR-467g
- mmu-miR-470-3p
- mmu-miR-654-3p
- mmu-miR-669m-3p
- mmu-miR-9-3p

microRNA set: Snai2
